Organism: Homo sapiens
Source: Harmonizome dataset GO Molecular Function Annotations 2015
Set type: molecular function

Genes (381):
ABCA1, ABCA10, ABCA12, ABCA13, ABCA2, ABCA3, ABCA4, ABCA5, ABCA6, ABCA7, ABCA8, ABCA9, ABCB1, ABCB10, ABCB11, ABCB4, ABCB5, ABCB6, ABCB7, ABCB8, ABCB9, ABCC1, ABCC10, ABCC11, ABCC12,
ABCC2, ABCC3, ABCC4, ABCC5, ABCC6, ABCC8, ABCC9, ABCD1, ABCD2, ABCD3, ABCD4, ABCE1, ABCF1, ABCF2, ABCF3, ABCG1, ABCG2, ABCG4, ABCG5, ABCG8, ACIN1, ACTC1, AK6, ANXA1, ASCC3,
ATAD1, ATAD2, ATAD2B, ATF7IP, ATP10A, ATP10B, ATP10D, ATP11A, ATP11B, ATP11C, ATP12A, ATP13A1, ATP13A2, ATP13A3, ATP13A4, ATP13A5, ATP1A1, ATP1A2, ATP1A3, ATP1A4, ATP1B1, ATP1B2, ATP1B3, ATP2A1, ATP2A2,
ATP2A3, ATP2B1, ATP2B2, ATP2B3, ATP2B4, ATP2C1, ATP2C2, ATP4A, ATP4B, ATP5F1A, ATP5F1B, ATP5F1C, ATP5F1D, ATP5F1E, ATP5ME, ATP5MF, ATP5MG, ATP5PB, ATP5PD, ATP5PF, ATP5PO, ATP6AP1, ATP6AP1L, ATP6V0A1, ATP6V0A2,
ATP6V0A4, ATP6V0C, ATP6V0D1, ATP6V0E1, ATP6V0E2, ATP6V1A, ATP6V1B2, ATP6V1C1, ATP6V1C2, ATP6V1D, ATP6V1E1, ATP6V1E2, ATP6V1F, ATP6V1G1, ATP6V1G2, ATP6V1G3, ATP6V1H, ATP7A, ATP7B, ATP8A1, ATP8A2, ATP8B1, ATP8B2, ATP8B3, ATP8B4,
ATP9A, ATP9B, ATRX, BLM, BPTF, BRIP1, CARNS1, CCNH, CCT8, CDK7, CENPE, CFTR, CHD1, CHD1L, CHD2, CHD3, CHD4, CHD5, CHD6, CHD8, CLPX, CLU, CRBN, DDX1, DDX11,
DDX17, DDX18, DDX20, DDX21, DDX23, DDX25, DDX39B, DDX3X, DDX43, DDX5, DDX54, DDX56, DHX15, DHX16, DHX29, DHX30, DHX32, DHX33, DHX34, DHX35, DHX36, DHX37, DHX38, DHX40, DHX57,
DHX8, DHX9, DMC1, DNA2, DNAH1, DNAH10, DNAH11, DNAH12, DNAH2, DNAH5, DNAH6, DNAH7, DNAH8, DNAH9, DQX1, DSCC1, DYNC1H1, DYNC2H1, EIF4A2, EIF4A3, ERCC2, ERCC3, ERCC6, ERCC6L2, ERCC8,
FBH1, FIGN, FIGNL1, FXYD2, G3BP1, GET3, GTF2F2, GTF2H1, GTF2H3, GTF2H4, HELB, HLTF, HSP90AA1, HSPA5, HSPA6, HSPA8, HSPD1, IDE, IGHMBP2, INO80, KATNA1, KATNAL1, KATNAL2, KATNB1, KIF11,
KIF12, KIF13A, KIF14, KIF15, KIF16B, KIF17, KIF18A, KIF18B, KIF19, KIF1A, KIF1B, KIF1C, KIF20A, KIF20B, KIF21A, KIF21B, KIF22, KIF23, KIF24, KIF25, KIF26A, KIF26B, KIF27, KIF2A, KIF2B,
KIF2C, KIF3A, KIF3B, KIF3C, KIF4A, KIF4B, KIF5A, KIF5B, KIF5C, KIF6, KIF7, KIF9, KIFC1, KIFC2, KIFC3, LONP1, LONP2, LONRF1, LONRF2, LONRF3, MACF1, MCM4, MCM6, MCM7, MDN1,
MLH1, MLH3, MNAT1, MOV10L1, MRE11, MSH2, MSH3, MSH4, MSH5, MSH6, MT-ATP6, MT-ATP8, MYH10, MYH14, MYH3, MYH6, MYH7, MYH8, MYH9, MYL6, MYO10, MYO18A, MYO1C, MYO1D, MYO1E,
MYO3A, MYO7A, MYO9B, NBN, NSF, OLA1, PCYOX1, PEX1, PEX6, PICK1, PIF1, PMS1, PMS2, POLQ, PSMC1, PSMC2, PSMC3, PSMC4, PSMC5, PSMC6, PSMD6, PTPA, RAD50, RAD51, RAD51B,
RAD51C, RAD51D, RAD54B, RALBP1, RBBP4, RECQL, RECQL4, RECQL5, RFC1, RFC2, RFC3, RFC4, RFC5, RHOBTB3, RNF213, RSF1, RTEL1, RUVBL1, RUVBL2, SKIC2, SMARCA1, SMARCA2, SMARCA4, SMARCA5, SMARCAL1,
SNRNP200, SPAST, STARD9, SUPV3L1, SWSAP1, TAP1, TAP2, TAPBP, TCIRG1, TDRD9, TNNT3, TOP1, TOP1MT, TOP2A, TOP2B, TOR1A, TOR1B, TOR3A, TTF2, UPF1, VCP, VPS4A, VPS4B, VWA8, WRN,
WRNIP1, XRCC2, XRCC3, XRCC5, XRCC6, YTHDC2

Gene set: atpase activity
Catalysis of the reaction: ATP + H2O = ADP + phosphate + 2 H+. May or may not be coupled to another reaction. (Gene Ontology, GO_0016887)
Link: http://amigo.geneontology.org/amigo/term/GO:0016887
